LGALS1 (Homo sapiens): relations recorded in curated interaction databases

LGALS1 interacts with AAR2 (BioGRID) [PMID 28515276]; ABCA2 (BioGRID) [PMID 33961781]; ACADM (BioGRID) [PMID 35271311]; ACE (BioGRID) [PMID 33961781]; ACO1 (BioGRID) [PMID 22863883]; ACP2 (BioGRID) [PMID 33961781]; ACTB (IntAct/BioGRID) [PMID 26496610]; ADGRA3 (BioGRID) [PMID 33961781]; ADGRL3 (BioGRID) [PMID 33961781]; AGR2 (BioGRID) [PMID 30575818]; ALCAM (IntAct/BioGRID) [PMID 24945728, 28514442, 33961781]; ALDOA (BioGRID) [PMID 22939629]; ANG (IntAct) [PMID 28777577]; ANLN (BioGRID) [PMID 31586073]; ANXA11 (BioGRID) [PMID 26344197]; ANXA2 (BioGRID) [PMID 26344197]; APEX1 (BioGRID) [PMID 22863883]; APOE (IntAct) [PMID 32814053]; ARF4 (BioGRID) [PMID 26344197]; ARPC1B (BioGRID) [PMID 36380368]; ATG16L1 (BioGRID) [PMID 37689310]; ATG9A (BioGRID) [PMID 33961781]; ATP6AP2 (IntAct/BioGRID) [PMID 26496610]; ATP6V0A1 (BioGRID) [PMID 33961781]; ATP6V0A2 (BioGRID) [PMID 33961781].
LGALS1 interacts with ATP6V0C (BioGRID) [PMID 33961781]; ATP6V0D2 (BioGRID) [PMID 33961781]; ATRN (BioGRID) [PMID 33961781]; BMI1 (IntAct) [PMID 34316702]; BRAF (BioGRID) [PMID 33961781]; BRD4 (BioGRID) [PMID 32416067]; BTF3 (BioGRID) [PMID 33644029]; BTRC (BioGRID) [PMID 37689310]; C11orf87 (BioGRID) [PMID 33961781]; CALR (IntAct) [PMID 32814053]; CD109 (BioGRID) [PMID 33961781]; CD151 (BioGRID) [PMID 33961781]; CD2 (BioGRID/HPRD) [PMID 10642604]; CD276 (BioGRID) [PMID 33961781]; CD28 (BioGRID) [PMID 33961781]; CD4 (BioGRID/HPRD) [PMID 10490978]; CD44 (IntAct/BioGRID) [PMID 28514442, 33961781]; CD6 (IntAct) [PMID 24945728]; CD68 (IntAct/BioGRID) [PMID 26186194, 28514442, 33961781]; CD7 (BioGRID/HPRD) [PMID 10490978]; CD8A (HPRD) [PMID 10490978]; CD9 (BioGRID) [PMID 33961781]; CDC42 (IntAct/BioGRID) [PMID 18230642, 18624398]; CDHR2 (BioGRID) [PMID 33961781]; CDHR5 (IntAct/BioGRID) [PMID 28514442, 33961781].
LGALS1 interacts with CELSR2 (BioGRID) [PMID 33961781]; CEMIP2 (BioGRID) [PMID 33961781]; CFTR (IntAct) [PMID 29924966, 31324722]; CGAS (BioGRID) [PMID 30471916]; CHL1 (IntAct/BioGRID) [PMID 28514442, 33961781]; CHMP4B (BioGRID) [PMID 31586073]; CHORDC1 (BioGRID) [PMID 26344197]; CIT (BioGRID) [PMID 31586073]; CLNS1A (BioGRID) [PMID 22939629]; CNNM4 (BioGRID) [PMID 33961781]; COLEC12 (BioGRID) [PMID 33961781]; COP1 (BioGRID) [PMID 37689310]; CPD (BioGRID) [PMID 33961781]; CR2 (BioGRID) [PMID 33961781]; CRIP1 (BioGRID) [PMID 26344197]; CRLF1 (BioGRID) [PMID 33961781]; CSPG4 (BioGRID) [PMID 33961781]; CTBP1 (IntAct) [PMID 31041561]; CYLD (BioGRID) [PMID 27591049]; DAG1 (BioGRID) [PMID 33961781]; DBN1 (IntAct/BioGRID) [PMID 26496610]; DCAF10 (BioGRID) [PMID 37689310]; DCAF13 (BioGRID) [PMID 37689310]; DCAF4 (BioGRID) [PMID 37689310]; DCAF6 (BioGRID) [PMID 37689310].
LGALS1 interacts with DCAF7 (BioGRID) [PMID 37689310]; DCPS (BioGRID) [PMID 29478914]; DDA1 (BioGRID) [PMID 37689310]; DDX19B (IntAct/BioGRID) [PMID 26186194, 28514442]; DET1 (BioGRID) [PMID 37689310]; DLST (IntAct) [PMID 32814053]; DPP8 (BioGRID) [PMID 33961781]; DYRK1A (BioGRID) [PMID 30979931]; ECE1 (BioGRID) [PMID 33961781]; ECT2 (BioGRID) [PMID 31586073]; EFCAB14 (BioGRID) [PMID 33961781]; EFNB3 (IntAct/BioGRID) [PMID 28514442]; EFTUD2 (BioGRID) [PMID 28515276]; EGFR (BioGRID) [PMID 19225046, 23956138, 33961781]; EMB (BioGRID) [PMID 33961781]; ENPP1 (BioGRID) [PMID 33961781]; ENTPD2 (BioGRID) [PMID 33961781]; EREG (IntAct/BioGRID) [PMID 26186194, 28514442]; ESR2 (BioGRID) [PMID 29509190]; EZH2 (BioGRID) [PMID 36517590]; FAM171A1 (BioGRID) [PMID 33961781]; FAM24B (BioGRID) [PMID 33961781]; FAT3 (BioGRID) [PMID 33961781]; FAT4 (BioGRID) [PMID 33961781]; FBXW5 (BioGRID) [PMID 37689310].
LGALS1 interacts with FKBP5 (BioGRID) [PMID 35271311]; FLNA (BioGRID) [PMID 22939629]; FLT1 (IntAct) [PMID 24529377]; FLT4 (BioGRID) [PMID 33961781]; FN1 (IntAct/BioGRID/HPRD) [PMID 12527107, 19738201, 33961781]; FRAS1 (BioGRID) [PMID 33961781]; FREM2 (BioGRID) [PMID 33961781]; FUBP1 (BioGRID) [PMID 22863883]; FZD10 (IntAct/BioGRID) [PMID 28514442]; GEMIN2 (BioGRID/HPRD) [PMID 11522829]; GEMIN4 (BioGRID/HPRD) [PMID 11522829]; GLG1 (BioGRID) [PMID 33961781]; GNB2 (BioGRID) [PMID 37689310]; GNPTAB (BioGRID) [PMID 33961781]; GNPTG (BioGRID) [PMID 33961781]; GOLT1B (IntAct/BioGRID) [PMID 26496610]; GRID1 (BioGRID) [PMID 33961781]; GRN (BioGRID) [PMID 33961781]; GTF2I (BioGRID) [PMID 18662664]; H2BC17 (BioGRID) [PMID 22863883]; HADHA (BioGRID) [PMID 33961781]; HADHB (BioGRID) [PMID 33961781]; HCK (BioGRID) [PMID 36736316]; HDAC6 (BioGRID) [PMID 35676659]; HEG1 (BioGRID) [PMID 33961781].
LGALS1 interacts with HEPACAM2 (IntAct/BioGRID) [PMID 26186194, 28514442]; HNF4A (BIND) [PMID 14988562]; HNRNPL (BioGRID) [PMID 26344197]; HRAS (BioGRID/HPRD) [PMID 11709720, 22696230]; HS6ST2 (BioGRID) [PMID 33961781]; HSPA1A (BioGRID) [PMID 32687490]; HSPA1B (BioGRID) [PMID 32687490]; HSPA5 (BioGRID) [PMID 22939629]; HSPA7 (BioGRID) [PMID 32687490]; HSPA8 (BioGRID) [PMID 32687490]; HSPB2 (IntAct/BioGRID) [PMID 26465331]; ICAM2 (IntAct/BioGRID) [PMID 26186194, 28514442]; ICAM5 (BioGRID) [PMID 33961781]; ICOSLG (IntAct/BioGRID) [PMID 28514442, 33961781]; IFNAR1 (BioGRID) [PMID 33961781]; IGBP1 (BioGRID) [PMID 22939629]; IGDCC4 (BioGRID) [PMID 33961781]; IGF1R (BioGRID) [PMID 33961781]; IGF2R (BioGRID) [PMID 33961781]; IGSF3 (BioGRID) [PMID 33961781]; IL6ST (BioGRID) [PMID 33961781]; INSR (BioGRID) [PMID 33961781]; ITGA1 (BioGRID) [PMID 33961781]; ITGA2 (BioGRID) [PMID 33961781]; ITGA3 (IntAct/BioGRID) [PMID 30021884, 33961781].
LGALS1 interacts with ITGA4 (BioGRID) [PMID 22623428, 33961781]; ITGA5 (BioGRID) [PMID 33961781]; ITGA6 (BioGRID) [PMID 33961781]; ITGA7 (BioGRID) [PMID 33961781]; ITGA8 (BioGRID) [PMID 33961781]; ITGA9 (BioGRID) [PMID 33961781]; ITGAV (BioGRID) [PMID 33961781]; ITGB1 (BioGRID/HPRD) [PMID 14550305, 33961781]; ITGB5 (BioGRID) [PMID 33961781]; JAG1 (BioGRID) [PMID 33961781]; JAG2 (BioGRID) [PMID 33961781]; KCNN4 (BioGRID) [PMID 33961781]; KDR (IntAct) [PMID 24529377]; KIAA0319L (BioGRID) [PMID 33961781]; KIAA1549 (BioGRID) [PMID 33961781]; KIF14 (BioGRID) [PMID 31586073]; KIF20A (BioGRID) [PMID 31586073]; KIF23 (BioGRID) [PMID 31586073]; L1CAM (BioGRID) [PMID 33961781]; LAMA4 (BioGRID) [PMID 33961781]; LAMA5 (BioGRID) [PMID 33961781]; LAMB1 (BioGRID) [PMID 33961781]; LAMP1 (IntAct/BioGRID) [PMID 28514442, 33961781]; LAMP2 (BioGRID) [PMID 33961781]; LASP1 (BioGRID) [PMID 26344197].
LGALS1 interacts with LCTL (BioGRID) [PMID 33961781]; LDLR (BioGRID) [PMID 33961781]; LGALS2 (BIND) [PMID 15476813]; LGALS3 (BioGRID/HPRD) [PMID 11522829, 33961781, 35831314]; LGALS3BP (BioGRID/HPRD) [PMID 11146440, 26168351]; LIMA1 (IntAct/BioGRID) [PMID 26496610]; LINGO2 (IntAct/BioGRID) [PMID 28514442, 33961781]; LMAN1 (BioGRID) [PMID 26344197]; LNPEP (BioGRID) [PMID 33961781]; LRFN4 (IntAct/BioGRID) [PMID 28514442, 33961781]; LRP2 (BioGRID) [PMID 33961781]; LRRC4B (BioGRID) [PMID 33961781]; LSM14B (BioGRID) [PMID 35271311]; MAPT (IntAct) [PMID 35063084]; MAX (BIND) [PMID 12808131]; MCAM (BioGRID) [PMID 33961781]; MCM2 (BioGRID) [PMID 25963833]; MCM5 (BioGRID) [PMID 25963833]; MEGF9 (BioGRID) [PMID 33961781]; MERTK (BioGRID) [PMID 33961781]; MET (BioGRID) [PMID 33961781, 36736316]; MGRN1 (BioGRID) [PMID 33961781]; MRC2 (BioGRID) [PMID 33961781]; MUC16 (BioGRID/HPRD) [PMID 12615972]; MYC (IntAct/BioGRID) [PMID 21150319, 29467282, 35013218, 36424410].
LGALS1 interacts with MYCN (BioGRID) [PMID 35013218]; MYH9 (IntAct/BioGRID) [PMID 26496610]; MZF1 (IntAct/BioGRID) [PMID 30021884]; NAGLU (BioGRID) [PMID 33961781]; NAGPA (BioGRID) [PMID 33961781]; NBR1 (BioGRID) [PMID 33545068]; NDUFA3 (BioGRID) [PMID 35271311]; NECTIN3 (BioGRID) [PMID 33961781]; NEK7 (IntAct) [PMID 32814053]; NEO1 (BioGRID) [PMID 33961781]; NHERF2 (BioGRID) [PMID 33961781]; NID2 (BioGRID) [PMID 33961781]; NLGN3 (IntAct/BioGRID) [PMID 25464930]; NLRP7 (BioGRID) [PMID 33838681]; NOTCH1 (BioGRID) [PMID 33961781]; NOTCH2 (BioGRID) [PMID 33961781]; NOTCH3 (BioGRID) [PMID 33961781]; NPC1 (BioGRID) [PMID 33961781]; NPM1 (BioGRID) [PMID 23402259]; NRCAM (BioGRID) [PMID 33961781]; NTRK3 (IntAct/BioGRID) [PMID 28514442, 33961781]; NUDCD2 (BioGRID) [PMID 32665550]; NUP43 (BioGRID) [PMID 37689310]; OSBPL8 (BioGRID) [PMID 33961781]; PAFAH1B1 (BioGRID) [PMID 37689310].
LGALS1 interacts with PARM1 (BioGRID) [PMID 33961781]; PCBP1 (BioGRID) [PMID 26344197]; PCBP2 (BioGRID) [PMID 26344197]; PCDH9 (BioGRID) [PMID 33961781]; PECAM1 (IntAct/BioGRID) [PMID 28514442, 32814053]; PHB2 (BioGRID) [PMID 26344197]; PIEZO1 (BioGRID) [PMID 33961781]; PIGR (BioGRID) [PMID 33961781]; PIH1D1 (BioGRID) [PMID 28515276]; PLIN3 (BioGRID) [PMID 26344197]; PLXNA1 (BioGRID) [PMID 33961781]; PLXNA2 (BioGRID) [PMID 33961781]; PLXNB2 (BioGRID) [PMID 33961781]; PLXND1 (BioGRID) [PMID 33961781]; POC1B (BioGRID) [PMID 37689310]; PODXL (BioGRID) [PMID 33961781]; POLE4 (BioGRID) [PMID 33961781]; PPIF (BioGRID) [PMID 35271311]; PRC1 (BioGRID) [PMID 31586073]; PRKCZ (BioGRID) [PMID 29491746]; PRKN (BioGRID) [PMID 35256949]; PRTG (BioGRID) [PMID 33961781]; PSG1 (BioGRID) [PMID 26186194]; PSMG1 (BioGRID) [PMID 22863883]; PTEN (BioGRID) [PMID 26561776].
LGALS1 interacts with PTGER3 (BioGRID) [PMID 26186194]; PTGFRN (BioGRID) [PMID 33961781]; PTK7 (BioGRID) [PMID 33961781]; PTPRA (IntAct/BioGRID) [PMID 28514442, 33961781]; PTPRB (BioGRID) [PMID 33961781]; PTPRC (IntAct/BioGRID/HPRD) [PMID 10369126, 10490978]; PTPRD (BioGRID) [PMID 33961781]; PTPRG (BioGRID) [PMID 33961781]; PTPRJ (BioGRID) [PMID 33961781]; PTPRK (BioGRID) [PMID 33961781]; PTPRZ1 (BioGRID) [PMID 18838383, 33961781]; PXN (BIND) [PMID 15163412]; RAB10 (BioGRID) [PMID 26344197]; RAB5C (BioGRID) [PMID 26344197]; RAC1 (BioGRID) [PMID 26344197, 31871319]; RAC2 (BioGRID) [PMID 31871319]; RAE1 (BioGRID) [PMID 26344197]; RANBP9 (BioGRID) [PMID 35833506]; RARA (BioGRID) [PMID 23402259]; RBBP7 (BioGRID) [PMID 37689310]; RIN3 (IntAct/BioGRID) [PMID 32552912]; RNF113A (BioGRID) [PMID 35819319]; RNF13 (BioGRID) [PMID 33961781]; RNF4 (BioGRID) [PMID 29180619]; ROCK2 (BioGRID) [PMID 33961781].
LGALS1 interacts with S1PR2 (IntAct/BioGRID) [PMID 28514442, 33961781]; SDCBP (BioGRID) [PMID 33961781]; SDK1 (BioGRID) [PMID 33961781]; SDK2 (BioGRID) [PMID 33961781]; SEMA4C (BioGRID) [PMID 33961781]; SEMA4D (BioGRID) [PMID 33961781]; SERPINH1 (BioGRID) [PMID 26344197]; SEZ6L2 (BioGRID) [PMID 33961781]; SIGLEC7 (IntAct/BioGRID) [PMID 28514442]; SLAMF1 (BioGRID) [PMID 26186194, 33961781]; SLAMF7 (IntAct/BioGRID) [PMID 26186194, 28514442]; SLC12A6 (BioGRID) [PMID 33961781]; SLC12A7 (BioGRID) [PMID 33961781]; SLC15A4 (IntAct) [PMID 32433612]; SLC39A10 (BioGRID) [PMID 33961781]; SLC4A2 (BioGRID) [PMID 33961781]; SMN1 (BioGRID/HPRD) [PMID 11522829]; SMN2 (BioGRID/HPRD) [PMID 11522829]; SMU1 (BioGRID) [PMID 37689310]; SNRNP40 (BioGRID) [PMID 37689310]; SNRPB (BioGRID/HPRD) [PMID 11522829]; SNRPD1 (BioGRID/HPRD) [PMID 11522829, 35831314]; SNRPD2 (BioGRID) [PMID 35831314]; SNRPD3 (BioGRID) [PMID 35831314]; SOD1 (BioGRID) [PMID 26344197].
LGALS1 interacts with SORL1 (BioGRID) [PMID 33961781]; SOX2 (BioGRID) [PMID 21280222]; SPANXC (BioGRID) [PMID 33961781]; SPN (BioGRID/HPRD) [PMID 10490978, 33961781]; SPP1 (HPRD) [PMID 12527107]; SQSTM1 (BioGRID) [PMID 33545068]; STOM (BioGRID) [PMID 33961781]; STUB1 (BioGRID) [PMID 29511337]; SUSD2 (IntAct/BioGRID) [PMID 17353931, 33961781]; SUSD5 (BioGRID) [PMID 33961781]; TALDO1 (BioGRID) [PMID 26344197]; TENM3 (BioGRID) [PMID 33961781]; TFAP2A (IntAct) [PMID 24835590]; THBS1 (BioGRID/HPRD) [PMID 12527107, 33961781]; TMEM130 (BioGRID) [PMID 33961781]; TNF (BioGRID) [PMID 27545878]; TNFRSF10C (BioGRID) [PMID 33961781]; TRAP1 (BioGRID) [PMID 35271311]; TRIM37 (BioGRID) [PMID 33194618]; TRIM67 (BioGRID) [PMID 36215168]; TRPC4AP (BioGRID) [PMID 37689310]; TYW3 (IntAct/BioGRID) [PMID 28514442, 33961781]; U2AF2 (BioGRID) [PMID 26641092]; UBE2N (BioGRID) [PMID 26344197]; UMOD (IntAct) [PMID 32045104].
LGALS1 interacts with UQCRFS1 (BioGRID) [PMID 26344197]; USP4 (BioGRID) [PMID 23022198]; VANGL1 (BioGRID) [PMID 33961781]; VASN (IntAct/BioGRID) [PMID 28514442, 33961781]; VCAM1 (IntAct/BioGRID) [PMID 19738201, 22623428, 33961781]; VCAN (BioGRID) [PMID 33961781]; VCL (BIND) [PMID 15163412]; VIPR2 (IntAct/BioGRID) [PMID 28514442, 33961781]; VPREB1 (HPRD) [PMID 12271131]; VTN (HPRD) [PMID 12527107]; WDR5 (BioGRID) [PMID 37689310]; WDTC1 (BioGRID) [PMID 37689310]; WSB2 (BioGRID) [PMID 37689310]; WWP2 (BioGRID) [PMID 31048545]; YWHAZ (IntAct) [PMID 15161933]; ZBTB18 (IntAct) [PMID 35800763]; ZDHHC5 (IntAct) [PMID 31402609]; ZNF131 (BioGRID) [PMID 26841866]; ZRANB1 (BioGRID) [PMID 35944360].
LGALS1 is in a complex with GEMIN2 (CORUM) [PMID 11522829]; GEMIN4 (CORUM) [PMID 11522829]; LGALS3 (CORUM) [PMID 11522829]; SMN1 (CORUM) [PMID 11522829]; SMN2 (CORUM) [PMID 11522829]; SNRPD1 (CORUM) [PMID 11522829]; SNRPD2 (CORUM) [PMID 11522829]; SNRPD3 (CORUM) [PMID 11522829].